primary shoot apical meristem specification
Arabidopsis thaliana, Gene Ontology annotations

The specification of the meristem which will give rise to all post-embryonic above-ground structures of the plant as well as the non-root below-ground structures, such as rhizomes and tubers.

Identifier: GO:0010072
Synonyms: embryo shoot apical meristem specification
Parent terms: is a developmental process involved in reproduction; is a embryonic meristem initiation; part of shoot system morphogenesis; part of embryonic meristem development
Aspect: biological process
Evidence codes: IBA biological aspect of ancestor; IGI genetic interaction; IMP mutant phenotype; TAS traceable author statement

Genes annotated directly (12):
- DCP2 (decapping 2): involved in, IMP PMID:17513503
- CUC2 (NAC (No Apical Meristem) domain transcriptional regulator superfamily protein): acts upstream of or within, IGI with CUC1 PMID:10079219
- TPR1: involved in, IBA
- HB-8 (homeobox-leucine zipper protein ATHB-8): acts upstream of or within, IMP PMID:15598805
- TPL (Transducin family protein / WD-40 repeat family protein): acts upstream of or within, IMP PMID:16763149 | involved in, IBA
- AGO10 (Stabilizer of iron transporter SufD / Polynucleotidyl transferase): acts upstream of or within, IMP PMID:18653559
- VCS (Transducin/WD40 repeat-like superfamily protein): involved in, IMP PMID:14660546; IMP PMID:17513503
- ACC1 (acetyl-CoA carboxylase 1): acts upstream of or within, IMP PMID:12943542
- PHV (Homeobox-leucine zipper family protein / lipid-binding START domain-containing protein): acts upstream of or within, IMP PMID:15598805
- CUC1 (NAC (No Apical Meristem) domain transcriptional regulator superfamily protein): acts upstream of or within, TAS PMID:16359384
- PHB (Homeobox-leucine zipper family protein / lipid-binding START domain-containing protein): acts upstream of or within, IMP PMID:15598805
- WOX14 (WUSCHEL related homeobox 14): acts upstream of or within, IMP PMID:18653559
